Relations of Homo sapiens UBE2S in MSigDB transcription factor motif sets, through Pathway Commons

UBE2S has its expression controlled by GTF3A; MAX; MYB; MYC; POU2F1; TEF.